Organism: Homo sapiens
Source: miEAA, miRPathDB GO Biological process mature

microRNAs (3):
- hsa-miR-378a-3p
- hsa-miR-21-5p
- hsa-miR-145-5p

microRNA set: membranous septum morphogenesis
